Gene list: USP9X
Species: Homo sapiens
Database: Harmonizome dataset Pathway Commons Protein-Protein Interactions
Description: ubiquitin specific peptidase 9, X-linked. This gene is a member of the peptidase C19 family and encodes a protein that is similar to ubiquitin-specific proteases. Though this gene is located on the X chromosome, it escapes X-inactivation. Mutations in this gene have been associated with Turner syndrome. Alternate transcriptional splice variants, encoding different isoforms, have been characterized. [provided by RefSeq, Jul 2008] (NCBI Entrez Gene Database, 8239)
Link: http://www.ncbi.nlm.nih.gov/gene/8239
Set type: interacting protein
Association: protein-protein associations from low-throughput or high-throughput protein-protein interaction data
Measurement: association by data aggregation

Genes (1262):
PDCD4, AP1S1, SKIC3, UFC1, AIFM1, PPP2R1B, TTLL12, MAP1S, VAV2, PTP4A1, DDX17, ROCK1, PARP1, MAPK14, PLAA, SNPH, H3-4, ERBB3, SNX22, PLEKHA5, RASSF7, DCAF7, BCL11B, FLOT1, SNX4,
MAD2L1, DCAF6, EIF2B4, MALT1, TMED1, TRIM24, SLC25A4, TXLNG, PIK3R2, SEC61B, SNX13, FAM110C, PTPN1, RCN1, ERH, ASPSCR1, SCAMP1, VPS16, POLDIP2, RAB14, RPL36, PSD4, DNMBP, DNAJA1, UBA1,
PDZD8, ATP6V1F, KIF20B, TUBB4A, RACK1, RAB35, GRTP1, CKAP5, DCTN3, RPL32, TSLIG3B, LRBA, SNAP23, RPS10, GEMIN5, PDS5B, ANXA2, SMURF1, ZC3HAV1, NSF, SNX27, MVB12A, SEC24C, TPX2, MAPRE1,
ARHGAP17, UBE4B, PLEKHA1, NCAPG, UBE2O, PGGT1B, SHB, H3C15, RAB11B, KHNYN, RUVBL1, PRPF8, UBXN7, EXOC2, DDX21, GNB1, RAB9A, RPL18, LGR5, CUL3, SRXN1, MIB1, IQGAP3, HGS, SRSF7,
NUP50, PLA2G4A, MYBBP1A, RPS23, TUBB, DARS2, DNAJB11, RAB5B, MCCC2, TUBB2A, DOCK7, RRAS2, TFRC, RPL23, GPRC5A, RPLP2, HNRNPUL1, CASK, IRF9, LANCL1, PPP1R9B, AP2A1, HUWE1, PLEKHG3, MAN1B1,
STX16, UCHL3, PABPC4, STK3, YWHAG, AHCYL1, AP2M1, MAP3K1, ANP32A, SCYL1, RPS27, RPL13A, MYH9, SDF4, VPS37B, GPATCH8, SAR1A, STARD10, RIN1, TRAPPC5, DNAJA3, DYNLL1, RAB1A, PRKAG1, ARL2,
EPS8L2, RPS14, VANGL1, CHCHD2, PPP2CA, CGGBP1, RBCK1, ERGIC1, SNAPIN, ILKAP, STAMBPL1, H3C2, VPS26A, CISD2, FAM110B, HSPA1B, YTHDC2, EIF3H, CFTR, OSBPL8, AP2B1, TJP2, EPHA2, RAB3GAP2, SEPTIN9,
GOLPH3L, SH3BP1, CALU, GADD45GIP1, NAGLU, TRIM27, CSNK1D, RNF41, EEF1A1P5, UTRN, ATP6V1A, CSNK2A2, RANBP1, RAB20, YBX1, H1-2, CALM1, IQGAP2, PIK3R1, EHD4, CSNK2A1, RAF1, MEX3C, PPP6R3, MCL1,
MRPS27, PKN2, ERLIN1, UNK, BIRC2, MAPK8IP3, RPS2, RAB7A, PSMA4, ARFGEF1, AGO1, GOSR2, FNBP1L, RPS6KA3, RTN3, RPS13, TRRAP, RUVBL2, SH3GLB2, PCYOX1, ANAPC1, RINT1, TNPO3, CHMP1A, FUS,
PSME3, TP53, GPSM1, VPS29, VAMP3, SNX2, PRKAB1, TUBGCP2, MRPL17, DLG1, RPL10A, STAT5B, GTPBP1, ABI1, SMC3, UBE2D2, CDC42SE2, RPS15A, SNX17, MAPK1, RAB3GAP1, YWHAQ, UBL7, ARAF, PICK1,
GTF3C3, COG3, PTK2B, DVL3, ZSWIM8, KIF1A, ATG5, S100A7, SGK3, RABL3, TRAF2, CDK4, SKIC8, CNN2, DYNC1LI1, SKP1, PSMD2, KPNA5, RPS25, LEMD3, SACK1D, AHNAK, UBQLN2, MOB1A, WDR82,
RALA, USH1C, PATJ, CLPB, VPS25, KLC4, AP3B1, VPS39, RPS11, IST1, BLOC1S6, YBEY, FBXL16, PNMA1, LBR, FASN, GPC4, WDFY3, WASH2P, FAM151B, DOCK1, MARCHF7, ANKRD11, KLHL7, SCAMP3,
ACAP2, SEC61G, STX5, ARHGEF10L, FERMT1, NEK9, SLC25A3, ZFPL1, TBC1D4, H1-1, IQGAP1, FAF1, EXOC4, STARD5, SMAD2, SAV1, SNX5, RPL6, MYH10, GGCT, PEX5, GRK5, SH3GL2, SYNE2, ACLY,
MYO1C, TBL1XR1, GALC, CLPX, CCDC85C, HLA-B, HDAC6, GAA, PLEKHF2, ITCH, AFDN, TUBB4B, HSP90B1, PABPC1, IKBKG, PTK2, LATS2, SNF8, KCTD20, PHF6, CFL1, DDA1, LIN7C, SACK1B, COMMD3,
DHX30, AP3D1, CBL, TNK1, ELOB, SPTBN1, LMO7, TTI1, HDLBP, NFX1, CAB39, STARD7, EEF1A1, APC, TSR1, KIF11, RIMS1, VPS33B, RMND1, CSNK1A1, KLC2, RAB6A, WDFY1, TICAM2, SNX14,
DDX41, SMURF2, ARHGEF1, SSBP1, PRKAA1, MON2, NF2, COPZ1, MAPK13, SEC23A, DDX39B, RPS5, PHLDA2, PPP5C, NQO2, PRKAR2A, CIB1, SPATA7, DYNLRB1, NCSTN, TXLNA, UFM1, SACK1H, STXBP2, H2BC15,
TSG101, SLC25A33, COPG1, EIF2D, PIK3R3, MRPS22, H2AJ, EIF2B3, GOSR1, PPP2CB, NUBP2, KHDRBS1, HNRNPC, PPP1R7, RABEP1, NAPA, PCBP1, RBM14, RPS18, SCFD2, SH3GLB1, BIRC5, HNRNPL, PSMD12, DOP1B,
DUSP3, SARNP, ACTN4, STEAP3, SOS1, XPO4, RHOG, DVL2, LRCH2, SMAD6, CTNND1, MAP3K14, PRMT5, CAD, RPL18A, STK39, VCP, IQCB1, GLYR1, REPS1, SFT2D2, RHEB, VPS54, ANXA1, DOCK5,
PDS5A, DYNC1H1, PLA2G4B, ARL6IP1, STX7, RABAC1, UBE2C, MAPKAPK3, EPHB2, BIRC3, RAB8A, RAB5C, MPDZ, HBD, TRAF3, RAC1, STAT6, TBC1D10B, POM121, CLN5, HOOK2, CHUK, CPVL, BCCIP, RACGAP1,
NYNRIN, STK38, SCRIB, POLR2B, FGD4, RPL29, ARHGAP35, HSPH1, BYSL, NAPG, ERGIC3, MAPKAPK2, EIF3CL, HSPA2, ZW10, EIF3M, CSK, BNIP1, PMF1, SNX8, KPNB1, CCND1, ZWINT, WASHC5, PDCD6,
BLOC1S4, MAPK3, DDX1, JAK1, UNC93B1, RAB21, NAAA, ATG7, ADAM10, ATP6V0D1, VASP, PPP1CB, ANXA6, TGFBRAP1, PIK3C2B, RRAS, BDH1, USO1, RPS8, SEPTIN8, VAPA, PIK3R4, UBR5, FLII, MAP2K2,
H3-3A, PIN1, PLOD1, TMED7, SLC25A5, EPS8L3, RPS27L, S100A8, PPM1B, GOPC, KLHDC3, OBSL1, VRK1, STX17, KIF4A, RO60, ATM, TERF1, EIF2B5, RTCB, PSPC1, ZYX, MYC, STXBP4, RPS19,
SPC25, FARP2, SCP2, UBE2D1, CRK, TCEAL1, SNCA, CAPZB, GNAI3, HIP1R, CLCN7, EGFR, HSP90AB1, PPP4R3A, RPL27, CAND1, MYCBP2, SMC4, DTNBP1, DDX4, HSPA4, RPS3, NUDC, UBE2L3, BCL10,
SMAD4, DYNC1LI2, RAP1GDS1, TELO2, MOSPD2, PSAP, GOLPH3, RASSF10, PLEKHA2, EIF3E, ARFRP1, GNAQ, SH2D3A, USP47, HDAC5, TRAPPC4, SHD, ANXA5, ASB15, PCMT1, DIAPH1, PRKDC, TTC19, PPP1R13B, TAB1,
TRAF6, HNRNPA1, STAG1, USP8, VTA1, CSNK2B, ATP6V1B2, WWP2, HMMR, SYNJ2BP, RB1, SEC16A, FNTA, RHOF, PLEK2, H3-5, MYOF, NFKB2, MRPS28, EPS8, HSPA8, VPS11, SHC1, CACYBP, AKAP8L,
STX3, DNM1L, CALR, SNRPA, TERF2, RPL30, HAUS3, RHOA, VIPAS39, RAB5A, MAMDC2, RPL7, BAIAP2, ATR, FIG4, ACOT11, S100A14, RPSA, SNX7, RPL31, LAMTOR3, CPNE1, SUPT4H1, P4HA1, TRIM11,
RSU1, DDB1, SET, DOCK6, TAGLN2, TIMM50, SFPQ, VPS4B, UBB, BET1, CHMP1B, KIF2A, SNX15, FRMPD3, SIGMAR1, AHCY, SNRNP70, MACC1, PITPNB, ZNF318, ANXA4, TAOK1, RAB19, PSIP1, CHMP6,
WASHC4, EXOC3, GRB2, GRIPAP1, LYN, CANX, EIF4EBP3, UBE2V2, RPL28, TFG, HNRNPF, CEP57, ACIN1, ACACA, SNX12, SCFD1, PHB1, ELMO3, SIRT7, HAX1, SFT2D3, ATP6V1E1, TUBA1C, NPM1, WLS,
RNF31, SKP2, SMAD3, ERLIN2, MARK2, STAM, ALDH18A1, ARHGAP1, ARCN1, ACSF2, CTSB, CDC42, ECT2, BCLAF1, VPS52, LNX2, SLC25A10, COPB1, TLN1, VPS13B, MAGED1, IRS4, ARAP1, RPS28, SMC2,
ATP6V1D, ATP6V1C2, ETV6, PLEKHA7, TNFAIP8, ARF4, STOML2, PPT1, ITPK1, HOOK1, ARFGEF2, SMARCC1, DST, KLC1, GOLT1B, EPB41L5, SERBP1, EXOC5, MRPS31, RAP1A, MAGED4, GNA11, URGCP, ZNRD2, UBA52,
RAB2A, RSF1, PUF60, NRAS, RAB23, CTNNB1, MYO5A, NEK6, IPCEF1, TANK, PPP2R2A, UBC, RAB10, EIF3I, BLOC1S2, RPL24, ARL8B, NEU1, ANKFY1, DIDO1, TP53BP2, USP9Y, TBC1D1, VAMP8, SERPINB3,
HNRNPH2, TBC1D9B, POLR2H, RPL27A, PER1, AKT1S1, RBBP4, EXOC7, HNRNPU, MAPK7, PHLDA3, ANXA3, RABL2A, TUBB6, PITPNM1, ANXA11, RANGAP1, CASP4, RANBP17, TBC1D15, RPL23A, ARHGEF2, CUX1, EWSR1, RAB43,
GTF2I, OTUB1, TEC, ROCK2, RRP12, GPRASP2, DGKQ, YAP1, PHB2, PRDX2, TAOK3, CDC37, CHMP2A, SPECC1L, RBX1, ANXA7, VAC14, RALB, ATG3, CDC23, G3BP1, DVL1, NUAK1, FGD3, GM2A,
MRPS35, YIF1A, RPS6, PSMB8, EIF3A, UBQLN1, AP2A2, TMED2, BIN1, RAB18, SCAMP4, XPO7, EIF2B2, ASAH1, EFTUD2, SPRR2E, C1QBP, SRRM2, MYO6, C1orf35, COPE, LETM1, MVP, ABR, GDI2,
ALYREF, ERBIN, MYO18A, PRAF2, CRY1, CDK5, YWHAB, VPS33A, YWHAZ, YWHAE, USP11, VPS51, RAP2B, CADPS2, STX18, ARL1, TRAF1, AP1M2, STXBP3, ARHGAP8, RTRAF, HSPB1, ARNT, SNX3, TMED10,
ZWILCH, UBXN1, PSTPIP2, RPL11, WASF2, STX4, CHD4, RIC8A, STOX2, ARHGEF26, GSK3B, HLA-C, CCT4, AURKA, PRPF19, VPS45, NAP1L1, CHEK1, PJA1, RBM10, VPS35, ATP6V0C, OSBPL11, HSPD1, PLEKHH1,
KDM1A, CDK1, NISCH, BAZ1B, EHD1, GAPVD1, XPOT, NEDD1, H4C6, CSNK1E, KCMF1, AXIN1, CUL7, ZRANB2, PRDX4, PARD3, TUBG1, HNRNPA2B1, USP34, PPAN, BAZ1A, SEC31A, POLR2C, TJP1, UBASH3B,
VTI1A, CENPV, DHX9, FBXW7, REL, DHX57, TNRC6B, RAB25, CCDC50, RAPGEF4, PRICKLE3, CDK11A, DCAF1, PLS1, WWP1, AP1G1, VAPB, LAMP2, NASP, RAB33B, HCFC1, DGKK, RABL6, CDC42BPG, ANAPC5,
ILF2, PSMD6, SEPTIN7, DAP3, AP3S1, YWHAH, RPS6KA5, OSBPL3, HADHB, HIP1, RPL4, MARK4, MTOR, RANBP2, PRMT1, SNAP29, H1-6, LARP1, RASAL2, RICTOR, ANP32B, SPAG17, USE1, SNX1, AHCYL2,
RPL12, VPS28, RAN, NAT10, ATP6V1C1, SACM1L, HAUS1, HSP90AA1, SEL1L, DDX5, HNRNPM, ERG, AIDA, LRPPRC, EXOC1, MCM2, DNM2, ARL5A, SEPTIN11, KPNA1, PTPN13, APPL2, PNMA2, KIFC1, TCP1,
RPS6KA1, ADRM1, TRA2B, PRKCD, GOLGA7, BLOC1S5, OXSR1, ARHGAP18, OSBPL10, MCM7, RPS16, C10orf90, RPS27A, RAB13, VPS18, MTCL2, TLN2, TUBA1A, HBA2, LRCH4, PPP2R1A, COG5, PSEN1, RUFY1, LGMN,
HNRNPH1, TRAPPC3, MYO7B, AZGP1, ATP6V1H, STAT3, SOX2, ARL8A, IKBKB, LONP1, CHMP5, UBE2B, RPL22, SUMO2, STX12, GNAS, ARF1, PSMB4, CC2D1A, SMARCA4, ANAPC7, EEF1A2, RPTOR, POLR2A, RAB1B,
PML, ZMYM3, MAP3K5, TRIM28, ARL15, LAMP1, AGK, H2BC21, ERGIC2, CYB5R4, SLC30A9, STAT1, GOLIM4, CTSA, MCC, LRRC1, BCAP31, GBF1, SNX6, PTPN9, SWAP70, TAP1, OCIAD2, WDR6, EIF3F,
TMED9, AGO3, PDCD6IP, CMAS, FAM27E3, MAP2K4, RPLP0, RPS4X, CNPY3, PTGES3, SPTA1, PPP1CA, CPLX1, ARF6, SPOP, COG4, SEPTIN14, KPNA6, UBR4, BLOC1S1, MAP2K3, KNTC1, LRP10, ECSIT, CHD3,
CYFIP1, EXOC6, H1-3, GBA1, TSC1, MRPS23, ELP1, GNAI2, MOB1B, NSMCE3, JUN, CLTC, LSG1, PPP1CC, DCX, SYK, YKT6, HTT, MATR3, RASL11A, ARL6IP5, HNRNPAB, RPL14, KIF5B, RIF1,
ARAP3, PITPNA, BCAP29, CLTA, ATP6V1G1, FKBP5, TSC22D1, WDR1, GNAI1, TM9SF1, IGF2BP1, WASL, P4HA2, FAM199X, XRCC6, CPSF1, PRKCI, CYFIP2, NKIRAS2, CCT5, CHP1, CDH1, EXPH5, RBBP6, MAGED2,
SMARCC2, VPS36, NF1, PTPN12, PACSIN2, PGAM5, MYL12A, SERPINA12, RPS9, MRPL12, UNC45A, RELB, MAPK8, SCARB2, WASHC2A, WDR5, SELENBP1, NUP153, PLEC, EIF2B1, BAK1, OSBP, SMAD1, TAP2, SEPTIN10,
DCTN2, PRICKLE1, SNX24, RAB17, USP7, EPB41L2, MYO5C, USP15, PLIN3, SNRNP200, PALS1, ULK3, PCTP, PTBP1, STAT5A, CCT3, TOM1, RHOT1, RELA, NRBP1, RPL10, FLNB, SCAMP2, AP3M1, SMR3B,
SEC61A1, COPB2, SART3, SEC13, RPS6KA4, ZFYVE19, SEC22B, DDX19A, HADHA, DDX3X, CUL2, RPS12, ZFYVE1, CTSD, CDIPT, ANXA9, MTA2, DYNC1I2, SMARCE1, NUDCD2, TSLIG3A, PPM1A, RPL8, CPNE3, SF3A1,
THRAP3, PRDX1, RPS20, IGBP1, TBC1D17, SNRPD1, PTPN6, AMER1, CLASP2, TRA2A, SEPTIN2, ILK, CDC5L, VPS4A, AMOTL1, ADAM22, GIGYF2, SNX9, SNTB2, CAPZA1, HECW2, HNRNPR, CLK3, UHRF1, DDX3Y,
CDC42BPB, CSTA, DNAJA2, MYO1D, HSPA6, NIBAN2, YBX3, RHOT2, EXOC8, RCN2, VAMP7, SMC1A
